AFAP1-AS2 (AFAP1 antisense RNA 2)
Homo sapiens, LncTarD

Negatively regulated targets (1):
- MIR545 (microRNA 545): Triple-negative breast cancer, sponge, cell proliferation(+);cell invasion(+);cell migration(+); PMID 34289449
